GO term: lactoylglutathione lyase activity
Species: Gallus gallus
Database: Gene Ontology annotations
Description: Catalysis of the reaction: (R)-S-lactoylglutathione = glutathione + methylglyoxal.
Identifier: GO:0004462
Parent terms: is a carbon-sulfur lyase activity
Aspect: molecular function
Evidence codes: IEA electronic annotation

Genes annotated directly (1):
- GLO1 (glyoxalase I): enables, IEA
